Organism: Homo sapiens
Source: Harmonizome dataset DisGeNET Gene-Disease Associations
Set type: disease
Association: gene-disease associations curated from genetic association studies
Measurement: genetic association by data aggregation from genome-wide association and other genetic association studies

Genes (9):
ICAM1, SCN5A, CRP, RYR1, ERBB2, HSPA4, ATP1A3, SOAT1, AMBP

Gene list: Disorder Characterized By Fever
Link: https://www.disgenet.org/browser/0/1/0/C0743841
